Organism: Homo sapiens
Source: GenCC gene-disease validity submissions

Genes (2):
- PCCB (propionyl-CoA carboxylase subunit beta): definitive (autosomal recessive, ClinGen) PMID:195466 PMID:2154743; strong (autosomal recessive, Labcorp Genetics (formerly Invitae)) PMID:15464417; definitive (autosomal recessive, Laboratory for Molecular Medicine); definitive (autosomal recessive, Myriad Women's Health); 4 more
- PCCA (propionyl-CoA carboxylase subunit alpha): definitive (autosomal recessive, ClinGen) PMID:195466 PMID:9385377; strong (autosomal recessive, Labcorp Genetics (formerly Invitae)) PMID:15464417; definitive (autosomal recessive, Myriad Women's Health); supportive (autosomal recessive, Orphanet) PMID:22593918; 3 more

Disease: propionic acidemia
Identifier: MONDO:0011628
